# non-syndromic X-linked intellectual disability 9

Organism: Homo sapiens
Source: Rat Genome Database disease ontology annotations
Evidence codes: EXP inferred from experiment; IAGP association of genotype and phenotype; ISS sequence or structural similarity

A non-syndromic X-linked intellectual disability characterized by nonprogressive intellectual disability that has material basis in hemizygous mutation in the FTSJ1 gene on chromosome Xp11.23.

Genes annotated directly (1):
- FTSJ1 (FtsJ RNA 2'-O-methyltransferase 1): EXP from CTD; IAGP from ClinVar; IAGP from OMIM; 3 more

Identifier: DOID:0112034
Synonyms: FTSJ1-RELATED CONDITION; FTSJ1-RELATED DISORDERS; INTELLECTUAL DISABILITY, X-LINKED 9; MRX44; MRX9; XLID9
Parent terms: is a non-syndromic X-linked intellectual disability; is a X-linked recessive disease
